CLDN6 (Homo sapiens): relations recorded in MSigDB transcription factor motif sets

CLDN6 has its expression controlled by ATF2; ATF3; CREB1; E4F1; JUN; LEF1; MAZ; MYOD1; SP1; TCF3; ZIC2.